TG(15:0/20:3n6/22:4(7Z,10Z,13Z,16Z))
Homo sapiens, Harmonizome dataset HMDB Metabolites of Enzymes

Link: http://www.hmdb.ca/metabolites/HMDB43502
Set type: metabolite
Association: protein-metabolite associations by manual literature curation
Measurement: association by literature curation

Genes (34):
- LIPE (lipase E, hormone sensitive type)
- SLC27A1 (solute carrier family 27 member 1)
- APOB (apolipoprotein B)
- LIPA (lipase A, lysosomal acid type)
- PNLIPRP1 (pancreatic lipase related protein 1)
- CD36 (CD36 molecule (CD36 blood group))
- CPT2 (carnitine palmitoyltransferase 2)
- APOC3 (apolipoprotein C3)
- APOA5 (apolipoprotein A5)
- APOA4 (apolipoprotein A4)
- PNLIPRP2 (pancreatic lipase related protein 2 (gene/pseudogene))
- P4HB (prolyl 4-hydroxylase subunit beta)
- PLB1 (phospholipase B1)
- MOGAT2 (monoacylglycerol O-acyltransferase 2)
- MGLL (monoglyceride lipase)
- CETP (cholesteryl ester transfer protein)
- LPL (lipoprotein lipase)
- MOGAT3 (monoacylglycerol O-acyltransferase 3)
- DGAT1 (diacylglycerol O-acyltransferase 1)
- APOA1 (apolipoprotein A1)
- DGAT2 (diacylglycerol O-acyltransferase 2)
- CPT1B (carnitine palmitoyltransferase 1B)
- CPT1A (carnitine palmitoyltransferase 1A)
- MOGAT1 (monoacylglycerol O-acyltransferase 1)
- PNPLA3 (patatin like domain 3, 1-acylglycerol-3-phosphate O-acyltransferase)
- CEL (carboxyl ester lipase)
- LIPC (lipase C, hepatic type)
- CES1 (carboxylesterase 1)
- MTTP (microsomal triglyceride transfer protein)
- PNLIP (pancreatic lipase)
- PNPLA4 (patatin like domain 4, phospholipase and triacylglycerol lipase)
- LIPF (lipase F, gastric type)
- LIPG (lipase G, endothelial type)
- APOE (apolipoprotein E)
